Organism: Schizosaccharomyces pombe
Source: Gene Ontology annotations
Aspect: biological process
Evidence codes: IEA electronic annotation

Genes annotated directly (1):
- ala1 (alanine--tRNA (Ala) ligase Ala1): involved in, IEA

GO term: mitochondrial alanyl-tRNA aminoacylation
The process of coupling alanine to alanyl-tRNA in a mitochondrion, catalyzed by alanyl-tRNA synthetase. In tRNA aminoacylation, the amino acid is first activated by linkage to AMP and then transferred to either the 2'- or the 3'-hydroxyl group of the 3'-adenosine residue of the tRNA.
Identifier: GO:0070143
Parent terms: is a alanyl-tRNA aminoacylation; is a tRNA aminoacylation for mitochondrial protein translation
